Organism: Homo sapiens
Source: DisGeNET, all sources
Class: Disease or Syndrome

Score 0.3 or more (12):
PTGIS, AGT, AGTR1, NOS3, ADD1, GNB3, NOS2, RGS5, ATP1B1, ECE1, CYP3A5, CALY

Score 0.1 to 0.3 (14):
- GATA5 (GATA binding protein 5)
- UMOD (uromodulin)
- ADRB1 (adrenoceptor beta 1)
- ADRB2 (adrenoceptor beta 2)
- CYP11B2 (cytochrome P450 family 11 subfamily B member 2)
- ACE (angiotensin I converting enzyme)
- EDN1 (endothelin 1)
- HSD11B2 (hydroxysteroid 11-beta dehydrogenase 2)
- MTHFR (methylenetetrahydrofolate reductase)
- REN (renin)
- SLC12A3 (solute carrier family 12 member 3)
- ACE2 (angiotensin converting enzyme 2)
- WNK4 (WNK lysine deficient protein kinase 4)
- PGR-AS1 (PGR antisense RNA 1)

Score below 0.1, mostly text-mined (419):
ATM, GRK4, IL6, KNG1, LEP, TNF, SLC33A1, NR3C2, ALDH2, CHGA, INSR, RNU1-4, ADIPOQ, ALB, APOE, CLCNKB, KLK1, LPL, TGFB1, NEDD4L, STK39, ADRB3, AGTR2, ATP2B1, CRP,
CYP4A11, VEGFA, APLN, SYNE1, ADM, BDKRB2, CYP2C9, CYP2J2, GCGR, HMOX1, LEPR, NPR3, SERPINE1, PPARG, SELE, SHBG, SPP1, SELENBP1, MFN2, ERAP1, CCHCR1, WNK1, SLCO6A1, HCCAT5, GSTK1,
AGER, APLNR, CAT, CYBA, CYP2D6, DRD1, EDNRA, GSTT1, HLA-DRB1, HP, HSPA4, KCNJ11, LPA, NFYB, NPY, NPPA, NPR1, POMC, RGS2, SLC7A1, TH, TNFRSF1B, TRPC3, TSC1, VDR,
UTS2, EMILIN1, HPGDS, TESC, ADORA2A, ADRA1A, ADRA2B, APOB, ATP1A1, ATP2B2, AVPR1A, BDKRB1, CALCA, CTH, CYP2C19, CYP2C8, DBH, DBP, DECR1, FBN1, GCK, GDF2, GPX3, NR3C1, GSTM1,
HCRT, HMGCR, HTR2A, KCNJ5, KCNMB1, LGALS3, MMP9, MPO, NFYA, NOS1, NPPB, NPR2, OLR1, PLG, PNMT, MOK, ACSM3, SCNN1A, SCNN1B, SLC6A2, SLC8A1, SOD2, TBX1, TLR2, TRPC6,
VIP, BSND, FGF23, APOL1, PDE5A, HAP1, KL, ROCK2, GDF15, LPCAT3, PPARGC1A, NLRP3, OR10A4, SLC9C1, MIR10A, MIR126, MIR145, MIR21, ABO, ACACA, ACADSB, ACVRL1, ADA, ADCYAP1, ADD2,
ADORA1, ADRA1B, AHR, AKR1B1, ALOX12, AMPD1, ANGPT2, APEX1, APOA1, ARG1, ARNT, BMAL1, SERPINC1, ATF1, ATP2B3, BGN, BLVRA, BMPR2, BRS3, C4BPA, C4BPB, VPS51, CD36, CD44, CLCNKA,
CLU, CMA1, CCR5, CNR1, CRAT, CSE1L, CTF1, CTNND1, CYP1A1, CYP1A2, CYP2C18, CYP11B1, CYP17A1, CYP19A1, CYP24A1, DNMT1, DRD2, DRD3, LPAR1, EDN2, EDNRB, ELK3, ENO1, ENPEP, EPHB1,
EPHX2, EPO, FABP2, FABP3, PTK2B, FBN2, FGF5, FKBP1B, FOXO3, FMO3, FSHR, GCG, GJA1, GJA4, GJA5, GNAI2, GNAS, GNG5, GPR42, GPT, GPX1, GPX4, GSTM2, GUCA2B, HFE,
HGF, HLA-A, HLA-B, HLA-DPB1, HLA-DQA1, HLA-DQB1, HLA-DRB3, HMGB1, HMOX2, HSD3B1, HSD3B2, HSD11B1, IAPP, IFNG, IGF1, IGF1R, IGF2, IL10, INS, INPPL1, KCNH2, KCNMA1, KIR2DS5, KLKB1, LCN1,
LDLR, LSS, LTA, CYP4F3, SMAD4, SMAD9, MME, MT-ATP6, MTHFD1, MT-ND2, MTR, MYLK, NEFH, NFKB1, NPPC, OGN, TNFRSF11B, P2RY2, FURIN, PCSK1, PECAM1, ABCB1, PON1, POU2F2, PPARD,
PPBP, PRCP, PRKCH, PRSS8, PTGER2, PTGFR, PTH, PTPN1, PTX3, RENBP, RNASE2, RRAS, S100A6, S100A12, SCN7A, SCN10A, CCL2, CCL21, CCL23, CXCL12, SELP, SGK1, SHMT1, SLC3A1, SMTN,
SLC6A9, SLC9A1, SLC12A1, SLC22A2, SNX1, SOD1, SOD3, SPRR2A, SSTR4, STAT3, TAT, TEAD1, TGFBR2, TNFRSF4, TXN, UCP1, VEGFC, XDH, ZNF148, PLA2G7, TFPI2, NR4A3, HBHR, FZD4, STK24,
CUL3, CYP4F2, FCN3, BCL10, KYNU, LPAR2, IL33R, TGFBRAP1, GSTO1, CHST3, GAL3ST1, BCAR1, GOSR2, ECE2, RAPGEF5, BMS1, OXSR1, NAMPT, CALCRL, RAMP1, SLC35A1, CXCL13, SLCO1B1, CXCR6, EBP,
CAPN10, CARD8, BRD4, LPAR3, GCA, KLHL3, NOX1, TOR2A, GIT1, DROSHA, GRHL1, F11R, MEX3C, ISYNA1, ZC3HC1, ASIC5, CASZ1, RNLS, TRPV6, RETN, CHPT1, ACKR3, CAMK1D, ZNF410, LGR6,
XYLT2, ERAP2, VKORC1, TMEM38A, FTO, NOX5, DHDDS, KIAA1755, SLC22A12, ACSM1, MRGPRX3, MRGPRX4, GPR151, MTPN, HT, HJV, OXER1, NLRP6, GPRC6A, MRGPRX1, SLC6A18, CD164L2, MIR143, MIR146A, MIR22,
MIR221, MIR27B, MIR29A, MIR29C, MIR34A, VN1R17P, GPR166P, MIR518C, MIR510, GSTT2B, MIR590, MIR637, CARMN, CCR2, C20orf181, TMX2-CTNND1, CST12P, RN7SL263P, LOC107987479

Disease: Essential Hypertension
UMLS: C0085580
